GO term: enzyme-linked receptor protein signaling pathway
Species: Caenorhabditis elegans
Database: Gene Ontology annotations
Description: The series of molecular signals initiated by an extracellular ligand binding to a receptor on the surface of the target cell, where the receptor possesses catalytic activity or is closely associated with an enzyme such as a protein kinase, and ending with the regulation of a downstream cellular process, e.g. transcription.
Identifier: GO:0007167
Synonyms: enzyme linked receptor protein signaling pathway; enzyme linked receptor protein signalling pathway
Parent terms: is a cell surface receptor signaling pathway
Child terms with annotated genes: receptor guanylyl cyclase signaling pathway (30); cell surface receptor protein tyrosine kinase signaling pathway (95); cell surface receptor protein serine/threonine kinase signaling pathway (24)
Aspect: biological process
Evidence codes: IBA biological aspect of ancestor

Genes annotated directly (3):
- gap-3 (Ras-GAP domain-containing protein;SH2 domain-containing protein): involved in, IBA
- cnk-1 (Connector enhancer of kinase suppressor of ras): involved in, IBA
- ced-2 (Cell death abnormality protein 2;SH3 domain-containing protein): involved in, IBA

Further genes annotated to more specific terms (148):
aap-1, AC3.12, akt-1, akt-2, ave-1, B0252.1, C25A8.5, C35E7.10, C55C3.4, cam-1, daf-1, daf-11, daf-14, daf-16, daf-2, daf-28, daf-3, daf-4, daf-5, daf-7, daf-8, dao-5, dbl-1, ddr-1, ddr-2,
drag-1, efn-2, efn-3, efn-4, egl-15, egl-4, F09A5.2, F09G2.1, F11E6.8, F22B3.8, F23C8.7, F26E4.5, F57B9.8, F59A3.8, F59F5.3, flor-1, frk-1, gcy-1, gcy-11, gcy-12, gcy-13, gcy-14, gcy-15, gcy-17, gcy-18,
gcy-19, gcy-20, gcy-21, gcy-22, gcy-23, gcy-25, gcy-27, gcy-28, gcy-29, gcy-3, gcy-4, gcy-5, gcy-6, gcy-7, gcy-8, gcy-9, hda-4, hir-1, ifta-2, ins-35, ins-6, K09B11.5, kin-14, kin-15, kin-16,
kin-21, kin-26, kin-29, kin-30, kin-36, kin-5, kin-9, let-23, let-60, let-756, lin-18, lin-3, lin-7, M176.9, mab-31, mef-2, mxl-3, nck-1, num-1, obr-3, odr-1, old-1, old-2, par-1, pdk-1,
pkc-1, pkg-2, R09D1.12, R09D1.13, R11E3.1, ral-1, rgl-1, rog-1, sem-5, sgk-1, sma-10, sma-2, sma-3, sma-4, sma-6, sma-9, soc-2, sos-1, spe-8, src-1, src-2, stam-1, svh-2, T06C10.3, T21G5.1,
T25B9.4, T25B9.5, tag-68, tig-2, tig-3, unc-129, unc-52, unc-64, vab-1, ver-1, ver-3, ver-4, W01B6.5, W03A5.1, W04B5.5, W04G5.10, Y17G9B.5, Y47G6A.5, Y50D4B.6, Y52D5A.2, Y69E1A.3, zfh-2, ZK622.1
